Increased Dopamine Level MP:0001906
Mus musculus, Enrichr library MGI Mammalian Phenotype Level 4 2024

Set type: genes associated with a phenotype
Resource: http://www.informatics.jax.org/

Genes (33):
Ptger1 Park7 Sh3kbp1 Drd4 Aqp4 Htr1a Comt Maoa Foxp2 Pla2g4a Adgrl3 Vav3 Ube3a Slc6a3 Taar1 En1 Lpar1 Oprl1 Pomc Maf1 Cd81 Hdc Grm2 Fyn Prkn
Cntnap4 Dbh Adh7 Arhgef10 Gstm1 Slc6a2 Chrm1 Fez1
